Compound: nizatidine
Species: Homo sapiens
Database: DSigDB
Evidence: approved drug, PubChem bioassay activity

Targets (2):
- HRH2 (histamine receptor H2)
- ACHE (acetylcholinesterase (Yt blood group)): IC50 5.6146 uM
